Organism: Mus musculus
Source: Rat Genome Database disease ontology annotations
Evidence codes: IAGP association of genotype and phenotype; ISO sequence orthology

Genes annotated directly (3):
- Gck (glucokinase): IAGP from MouseDO; ISO from OMIM; ISO from ClinVar PMID:10426385; 2 more
- Hnf4a (hepatic nuclear factor 4, alpha): ISO from ClinVar
- Ucp2 (uncoupling protein 2 (mitochondrial, proton carrier)): ISO from ClinVar

Disease: maturity-onset diabetes of the young type 2
A maturity-onset diabetes of the young that has material basis in heterozygous mutation in the GCK gene on chromosome 7p13.
Identifier: DOID:0111100
Synonyms: maturity-onset diabetes of the young, type II; MODY2; MODY, Glucokinase-Related; MODY, type 2; MODY, type II
Parent terms: is a maturity-onset diabetes of the young
